Organism: Homo sapiens
Source: GeneSigDB
Tissue: Prostate
Study organism: Human
Platform: Custom cDNA Array
Source paper: PMID 19147588, Table21

Genes (23):
ARID2, BATF3, ELF5, FOXA1, GTF3C2, GZF1, KMT2C, LCOR, MCM4, MED21, MORF4L1, NCOA4, NFIX, NKX3-1, POLR1H, PRDM2, RBL1, SRF, TCEAL1, ZNF165, ZNF184, ZNF280D, ZNF281

Signature: Prostate_Scharer09_23genes
Table 2. DAVID analysis identified 23 transcription factors present in our high confidence SOX4 target genes
